Set: Basolateral amygdalar nucleus
Species: Mus musculus (genes given as human orthologs)
Database: Harmonizome dataset Allen Brain Atlas Adult Mouse Brain Tissue Gene Expression Profiles
Set type: tissue
Association: gene-tissue associations by differential expression of gene across tissues
Measurement: gene expression by in situ hybridization

High expression (582):
MPST, KCNU1, TCEAL5, ROR1, ATP6V1A, CYB5B, B3GNT4, CEP15, GABRA2, EPB42, SLC1A1, ZNF395, PIF1, CEP55, GINS3, PRR3, ILF2, ACTG1, CRACR2A, ASCC2, NIFK, HGF, CFAP276, QTRT1, TNNI3K,
ULBP1, MEAF6, SNRNP27, COMMD4, SCML4, METRNL, CCDC148, CIMIP6, LYPD1, PRKCI, A1CF, SLC17A4, WTIP, L2HGDH, NFYB, SNX12, EIF4EBP2, MZB1, FBXL6, DIO3, THBS3, NKAIN2, LSM12, USP46, MEI1,
ACP7, RPUSD1, ZNF706, PTPRC, ACSS3, KCTD18, EIF2AK3, MACIR, PYY, FBXO46, PCSK9, NRAS, FBF1, MBLAC2, RNASE6, ADD1, SDHA, MED23, SLC25A44, TAF1A, TARM1, NR2F1, LCMT1, STK38, UBE2Q1,
RAB24, XPO7, CBR4, ARHGEF28, HACE1, BCL2L2, DPH7, KCTD6, ANAPC16, MACROD2, LPAR3, PLAUR, OCRL, MARCHF9, TBC1D13, VSTM2B, WWOX, TNR, CREB3, FBXO6, ZCCHC3, FBXO16, COX7A2, EPM2A, SIDT1,
CSF3R, SPG11, GDF5, C11orf97, GABRA3, HOXB3, HSBP1, KCTD4, ODAD3, ZKSCAN8, ACVR2A, EIF2B2, VPS26B, AMPH, RTP4, NUDCD3, SLC52A2, TEX10, KCNG1, FSTL3, ASH1L, CHCHD6, ISCA1, HOOK1, SACK1G,
TEFM, EPHA3, FGR, CYP3A5, PTX3, HDAC4, MARCHF6, APOM, ABCA8, NEURL1B, TRPC4AP, TAS2R42, SHTN1, SHPK, SLC75A1, AFF3, EXOC7, SLC39A1, ONECUT2, VPS4A, UNC13B, MBTD1, LPCAT3, GARIN5A, FEM1A,
KLB, PFKL, TMEM256, TAF9, GTF2F2, FAT1, EDAR, RAI1, MIOS, RNF2, URB1, SH3BP1, OTULINL, NXNL1, TAS1R2, TFDP1, PTRH2, LDAF1, XPOT, XRCC6, PAPSS2, MPDZ, HRAS, EFTUD2, NFU1,
EEF1E1, CELSR2, SNU13, CDKN2A, N4BP2L2, ABCE1, GRHL1, MED24, RUNX3, CASK, WSB2, CWC25, SBSN, IKZF3, CCDC54, MINDY2, VPS54, DPY30, ARHGEF7, TMEM138, PLA2G15, GLO1, IZUMO3, CCN3, HOXD1,
EFNA1, MRPL37, PPP1R9B, ZNF316, MICAL1, NKAP, PINX1, PKM, POLR2A, SLTM, CFAP251, GMIP, CPLX4, CLDN14, SLC10A7, CSRNP2, MEIG1, MTDH, AASDH, LRRN4CL, RYBP, TPM3, SEC63, SLC30A7, C6orf141,
UCMA, CPD, WT1, MATN2, ALG14, RILPL2, CLSPN, AK9, SLC39A11, CZIB, ARFGAP3, ZDHHC21, PAOX, RSPO2, LHFPL1, YAP1, ZNF560, VTI1B, ZFP92, CLIC5, KLK7, CBL, MATR3, CS, AQP11,
PXDN, ALCAM, MAMSTR, ZNF474, FAM110C, RCOR1, BRD7, MIS12, CENPT, KIF23, LACTB, RAD18, BACC1, YME1L1, USP10, IRX6, NME1, FNDC4, EPN2, USP1, ADGRA2, SMPD4, CRNKL1, LRRC41, TAOK1,
ADGRF3, ETFBKMT, UBIAD1, PIBF1, AMBRA1, ILKAP, NIBAN1, SERPINA6, ABHD17C, SSR3, PCNX1, PLPPR1, XDH, GALK2, RPL22, XKR4, PCDH19, ZXDC, MORC2, LAMB3, DIABLO, MAPK8IP2, TGM5, CCHCR1, SPON1,
PRELID3B, LANCL2, SUGCT, HDAC1, AP1S1, DOK3, ANKFN1, RMND5B, ACP3, BMP3, TBX20, ZNF148, IFT22, SLC35D2, CRIPT, PRR15, AP3S1, AP4S1, LMO7, KRI1, MMD, ASTN1, ZNF652, SHMT1, SLC9A2,
PPFIA2, TMEM39B, PLSCR3, PSRC1, CPNE6, SYN2, ASXL3, TSNAXIP1, PLPBP, SAA1, RBM26, TBC1D19, KRAS, PBX2, DNAJC8, BKGD, DDOST, SLC68A1, CACNA1B, ZDHHC7, SCN11A, MTERF4, NEO1, BBS7, ISG20L2,
SLITRK5, TMEM236, MAPK1, FBXL16, LRRC45, ELK1, TXNDC9, PRRC1, SLC22A14, THRA, AMMECR1L, PRPF39, SRPK1, CNOT1, PLCZ1, NAA40, ITGBL1, LMAN2L, PCF11, HCAR1, CYP8B1, RMND1, CCDC39, CDKN2AIP, NEURL4,
ANKRA2, NXT1, SYCE3, LRRC73, ZDHHC5, MTR, BBOF1, NSMCE3, CXCR5, OTC, SSX2IP, SIKE1, LZTS1, NSL1, POMK, AP5M1, GLOD4, INTS13, ARK2C, PEX5, C1QTNF7, DHX30, EID1, PRELID2, MXD4,
NACC1, BLCAP, JAZF1, DDAH2, BNIP1, THYN1, FLOT1, KIF6, PNMA2, PTPRU, TEKT4, WDR45B, ZNF446, DCAF7, UTP4, SORBS2, C8orf34, MED22, MIS18BP1, MED26, LRRC56, C12orf71, CLEC1B, DUSP18, SLIT3,
PTP4A2, SPPL3, RBM15B, ZNF777, CCKBR, SIRPA, TRAPPC6B, RPS6KB1, CDC6, GAL3ST3, CDH9, IRF2BP1, SRSF6, ATG16L1, CRTC2, NUCB2, SLC6A7, METTL13, ERLEC1, MERTK, PDE1A, VPS28, SLCO2B1, AK5, CPT1C,
NOP16, SNX10, TNPO2, B3GALNT1, PCYOX1, MPHOSPH6, ADAM10, B4GALT3, ESS2, ABCC1, YPEL1, KRT12, ERP27, PDC, G6PC2, CD8A, TOMM6, LIM2, PEAK1, ALKBH8, MEF2B, TAS2R39, MMRN1, CHMP2B, SIRT7,
ARHGDIA, EXD1, CHRD, INS, ENTREP2, URI1, PLA2G2C, DR1, NMT2, LAG3, PPP1R9A, ACKR4, KICS2, CHEK1, ETNK2, POLR1B, RIOK3, NSG2, NSMCE1, PCDHGA4, PTBP3, TAS2R14, CCDC181, QTMAN, TRAF1,
TFEC, VN1R4, COL7A1, PPP4R3B, DYNLL1, EFHD2, RPH3AL, ACVR1C, SFTPA1, DLG3, DOK5, PSPH, FGF2, GAPDHS, RIMBP2, MAPK8, ABHD16A, HHIPL2, SLC24A3, PGAM5, NOL11, PFKP, NABP2, SBDS, BTK,
GALC, VPS53, TP53I11, ELF2, SLC9A4, NLRP6, DUSP19, PRKD2, ARMC8, HOXD4, YIPF5, STUB1, MBD1, ARPC5, MYCL, NAA20, TCTN3, AGXT, TMEFF2, ITPKC, OSBPL10, ZC3H14, SORCS2, DPP10, XTBD1,
MAPK7, GPRIN1, SPINK8, ZNF668, ATG14, TRPV6, CD2BP2, CCDC169, SLC17A5, SLC25A51, TXNDC15, UGT2B10, SLC4A10, FBXO45, NSUN6, DNAJC16, CFAP53, SH3PXD2A, POLR3H, CSNK2A1, EGLN2, HSD3B2, HPGDS, IHO1, F7,
ECHDC2, CPS1, RTN1, ZNF18, PKP1, CDYL, NANOS2

Low expression (699):
MRGPRX1 LRRC3C BSND TRIP6 MKRN3 USF3 PEX13 MYF5 SLC39A2 KLF15 TM9SF4 TVP23A RBM48 CD14 FAM170B DNAJC5B ITGA3 TST ZAN C6orf120 ANXA4 PAPPA2 PSMG2 AKAP12 SLC12A3
GP2 FABP12 TEDC1 FAM163A GLDN LDLRAD3 SCGN STK24 DDX11 CYP2R1 UTF1 TTPA MUL1 FANCC SEC24C STK33 HEPACAM2 PRDX1 TNFSF13B DRAXIN HCN4 LIPM HAL RIPPLY2 TSTD2
CRYGN SHCBP1 ZBTB7B SCRN2 MOB3B ZCRB1 PIR CYB5D1 RNF8 SULT6B1 KIRREL2 THNSL1 COX7B TRIM68 ACTR5 ENPEP PLAAT1 PRND MRPL24 FCGR2A PLEKHG1 IRF7 GLRA4 ZNF276 HORMAD1
MGST2 FKBP7 RBM27 PUS7L TMEM185B SLC38A2 MAP3K21 ZSCAN5B ZNF827 PRPSAP2 OR10Q1 GATA2 VWA8 PTGDS PIP4P2 DCX PPY CARNS1 NFATC1 NTAQ1 MYO1A FNBP1 SFR1 PACSIN2 AGTRAP
PMP22 TCF7L1 UROD CLDN12 NHERF1 EMC8 MRPL1 COL11A2 MSANTD3 LGI3 MBOAT1 PPHLN1 CFL2 VSIG10 YIPF1 SLAIN2 MXD3 OXA1L SOX15 RNF13 ZBTB7A SCRT2 PHACTR4 CLDN7 PROCR
CITED1 DDX17 SMC1A MBIP PARP10 ZNF567 SLC23A2 RIN2 RGS9BP MAF1 CHRNE DISP1 PAK4 ANXA5 ADGRF5 ZKSCAN5 KLK6 ADSS1 NR1H2 HOXA10 RASIP1 PCBD1 SLC20A2 SPATA3 PSENEN
AMDHD1 KCNIP4 SNX19 UBE2U HIVEP1 SAT1 RCAN2 MRPL13 YIPF7 HUS1 GLUL SERPINF1 OR52H1 EFR3B PCYT2 GPR183 PIP5KL1 GLRA1 FKBP9 LINGO4 KCNA7 ITGAX KRTCAP3 MS4A7 PLD5
EPB41L3 SMU1 GOLGB1 MARCHF8 TMEM250 UAP1 NSD2 PHF5A PACSIN3 TMX3 TUBB1 CDH12 ZNF251 CASP9 GULP1 TCHP ARHGEF10L TNNT1 PPP1R14D STPG4 SAMD10 ANXA1 ABCA12 PAQR7 ITFG2
EPYC ITGB3BP PCDHB8 FASTKD3 CARMIL2 TLCD3B TRIM31 GRPEL2 CYP27A1 KCNJ8 CHMP4C BCL6B VWA5A TPRA1 ACYP1 KIF13A MAGEA10 TSPAN8 INCENP ZNF444 SUV39H2 CHCHD3 EMC10 RPE65 ACSL3
NIPA2 CCDC184 OR2C1 DSE LOC101928991 CFH GOLPH3L KLF3 METRN ALPI GSR SLC8B1 OR13A1 ZBTB12 NCOA4 CAVIN1 SHLD1 OPLAH SLC39A13 PGLYRP2 RASL12 PROM2 GOLPH3 C6orf136 LONP2
PRCC WIPI2 FERMT3 NIPSNAP2 LRCOL1 TSLIG2 RPS6 SESTD1 MAP3K6 FZD1 VWCE CTSV PLCB4 FAM209B COXFA4L2 NKRF ZNF267 CBX8 ITPR3 ZIC5 PLIN4 CASQ2 TANGO6 MIER1 SERPINB7
PPP1R21 FAM20C ALDH9A1 ZNF622 ZC4H2 RINT1 DGAT1 SIAH1 CDR2L CCDC120 FRMD4B PLA2G2D TDRD1 CNTN6 INTS4 TTF2 TMEM151B AWAT2 JUP AIFM1 MICB IL4I1 INPP5A DNAAF9 DIP2B
ELOF1 ACSM4 PTAR1 SORD G6PD MYH13 SORBS3 SLU7 SLC11A2 RAB13 ERMARD DTWD2 SLC25A27 PADI2 TCERG1L COLEC12 RAD9A PRDM11 CEBPG RIMOC1 ESYT1 FAM78B SPSB2 KCNQ1 DNAH7
SLC25A12 RIT2 DENND4B C1QTNF3 KCNMB2 LHX9 SUSD1 IFNGR1 CYP3A7 VSIG2 WIPI1 CNTFR C1orf198 GAREM2 CMPK2 LOC102723903 SLC39A14 LCT TCAF2 PPP2R1A FITM1 ABHD10 SFXN5 SALL4 EPAS1
OR3A3 JARID2 UBXN2A PLCXD2 PKNOX1 C11orf52 ADHFE1 SUFU ADAD2 ZNF358 LPO MUM1 CD3G TNNT2 SCN3A SLC10A3 HADHB DEPDC1B TMEM106A NDRG2 TAF9B OR10J5 NT5C3A KCNE4 NFE2
KCTD8 GJC3 SPICE1 RTL8C CCDC97 MPZL3 SMARCD2 NUP54 NEURL2 EEF2 P2RY13 SERPINB1 NUP42 LEPROTL1 CAVIN4 SLC9A8 CAMK2G PDCD2L MCPH1 LRRC8C ZMYM1 C20orf173 SLC5A9 PDCD6IP CRPPA
LRIG3 ITGB1 AUH MARK4 ZNF687 ACSF3 HOXB2 CHRNA3 PTGFR NALF1 TNS2 ADAMTSL3 TIMM8A ACBD3 DLX5 FFAR4 PLCL1 DNMT1 GK5 SLC7A6 RHOA SGF29 ZNF296 ATRX ANGPT4
LY6G6D TAS2R4 CD300A SLC35E2B PLAU ATXN7 MAP7D3 CACNA2D3 MEIS3 CTIF ZCCHC4 NDUFA8 CELA1 ANKLE1 PAX3 SCNM1 RWDD4 HLTF NAXE NR1D2 WDR36 RND2 BEND5 MORF4L1 ADAMTSL5
C20orf141 GPR37L1 CPEB2 SLC25A42 PLSCR5 TSHB SOS2 TIMP1 OTOP3 RASSF4 CREB3L2 TMEM89 NUS1 GNB3 SCN1A SLC26A3 PLP2 ADAT2 MTM1 MITD1 OGFOD2 ART3 ELOVL5 ATP2C2 EML3
CAPN2 KIF5A RELA FGF16 MIF4GD CCDC47 AFAP1 ING1 SMC6 SIRT4 EVA1A AIG1 PIGX PELO ASGR2 GJB1 ALDH5A1 C2CD4A MMP2 STX6 PSMB9 WDR38 GABRA6 RARA UBE2D1
BRF2 CYP2C9 TSN GRHPR SOD3 LPAR6 CD164L2 FGF18 SNRPD1 SLC67A2 ELOVL1 GALNT12 NRG3 ZIC1 ZNF182 CHGA C6orf118 GRM6 KCNH8 TBC1D9B RPS20 RPRD1B BPIFA1 SRPRB KIAA2013
UFC1 EEF1AKMT2 ADPRM VCF1 NDUFS1 CXCL3 CLUH CRLF2 ZHX2 RRH ADAM11 LY6G6C CHCHD10 DNAJC19 PSMB11 PRRX2 PLIN3 DNAJC25 UBASH3A ST18 LOC100129924 IBSP TJP3 GRHL2 IL17RC
USP9X LAMTOR3 EIF2S2 CIB1 PSMF1 GCM1 NHLRC3 INKA1 NSMAF CWF19L2 SAMD3 PARP12 IDUA KNTC1 TMEM169 PPP4C NOP10 KBTBD3 SLC25A39 GGCT IL12RB1 PSAT1 NBAS PSEN2 CACNA2D2
SNAPIN IGFBP2 PLEKHG6 KMT2A HEPACAM CHTF18 DNMT3B SH2D3C HDDC3 LAMP2 TRMT112 ARHGEF1 MGP COASY TSC22D3 SLC38A1 TOR4A NUDT4 UAP1L1 UFSP2 ITIH3 PIAS2 GNGT1 NOG RAD50
LRRN4 EIF5 PPP1R3F MAP4K2 IGHMBP2 PEDS1 TMF1 CFAP161 RAB38 PRR9 STIP1 EGFLAM ASPNAT GDF2 KCTD9 TBX2 FGFBP3 ALDH1L1 SIK3 KYAT1 CCDC51 NHERF2 IMPDH1 PPP2R5D OCIAD1
TMEM127 RANGAP1 ARHGAP12 CDH20 KCNG4 PLCD1 FADS6 SLC26A5 KCTD20 MRPS11 RPTOR IL10RA EIF4A3 FBXW10 ADARB1 CES4A REG1B HVCN1 TSC22D4 PHF2 GALE MB21D2 SDR42E1 KCNAB3 MOK
SUCLG1 NOS2 PPTC7 FAM114A2 OPALIN MYC COL11A1 FAF2 CDCA4 STAMBPL1 LRRC20 LBX1 ART1 ZC3H11D HIP1R PDCD1 DDIT3 TRIM54 RGMA CPTP RAD51C FBXO32 ATOSB MRPS18C RUNX1T1
STX16 ZIC3 LRCH1 CHAT FRYL SH2D4A USP18 FBXO36 C1orf53 REG3A SYDE1 SPAG1 FMO3 NDUFAF8 C9orf72 TM2D2 HOXD12 DECR1 NPC1 DUSP3 KLHL7 CTNNAL1 TBC1D15 TSPAN11
